Organism: Danio rerio
Source: Alliance of Genome Resources curated wild-type expression
Aspect: zebrafish anatomy

Genes expressed here (57):
- alpl (alkaline phosphatase, biomineralization associated): (Segmentation:10-13 somites, RNA in situ) PMID:32770041; (Segmentation:5-9 somites, RNA in situ) PMID:32770041; 1 more
- ascl1a (achaete-scute family bHLH transcription factor 1a): (Segmentation:10-13 somites, RNA in situ) PMID:7813774; (Segmentation:5-9 somites, RNA in situ) PMID:7813774
- badb (BCL2 associated agonist of cell death b): (Segmentation:10-13 somites, RNA in situ); (Segmentation:5-9 somites, RNA in situ); 1 more
- clic4 (CLIC family member 4): (Segmentation:1-4 somites, RNA in situ); (Segmentation:5-9 somites, RNA in situ); 1 more
- cnnm2a (cyclin and CBS domain divalent metal cation transport mediator 2a): (Segmentation:5-9 somites, RNA in situ); (Segmentation:1-4 somites, RNA in situ); 1 more
- cyp26b1 (cytochrome P450 family 26 subfamily B member 1): (Segmentation:1-4 somites, RNA in situ) PMID:15889082
- cyp26c1 (cytochrome P450 family 26 subfamily C member 1): (Segmentation:1-4 somites, RNA in situ) PMID:15889082
- ddit4 (DNA damage inducible transcript 4): (Segmentation:5-9 somites, RNA in situ); (Segmentation:10-13 somites, RNA in situ); 1 more
- dusp6 (dual specificity phosphatase 6): (Segmentation:1-4 somites, RNA in situ) PMID:29496480
- en1b (engrailed homeobox 1b): (Segmentation:10-13 somites, RNA in situ) PMID:36341978
- en2a (engrailed homeobox 2a): (Segmentation:10-13 somites, RNA in situ); (Segmentation:10-13 somites, RNA in situ) PMID:9609821; 10 more
- en2b (engrailed homeobox 2b): (Segmentation:1-4 somites, RNA in situ) PMID:19301393; (Segmentation:1-4 somites, RNA in situ); 7 more
- etv4 (ETS variant transcription factor 4): (Segmentation:1-4 somites, RNA in situ) PMID:29496480
- etv5b (ETS variant transcription factor 5b): (Segmentation:1-4 somites, RNA in situ) PMID:17239227
- fgf8a (fibroblast growth factor 8a): (Segmentation:1-4 somites, RNA in situ) PMID:17239227; (Segmentation:1-4 somites, RNA in situ); 23 more
- flrt3 (fibronectin leucine rich transmembrane 3): (Segmentation:1-4 somites, RNA in situ); (Segmentation:10-13 somites, RNA in situ); 1 more
- foxb1a (forkhead box B1a): (Gastrula:Bud, RNA in situ) PMID:9683740
- gbx2 (gastrulation brain homeobox 2): (Segmentation:10-13 somites, RNA in situ) PMID:36341978; (Segmentation:1-4 somites, RNA in situ) PMID:16959235
- her11 (hairy-related 11): (Gastrula:Bud, RNA in situ) PMID:40228713; (Gastrula:Bud, RNA in situ) PMID:40452564
- her2 (hairy-related 2): (Segmentation:1-4 somites, RNA in situ) PMID:25446033
- her5 (hairy-related 5): (Segmentation:5-9 somites, RNA in situ) PMID:19301393; (Segmentation:5-9 somites, RNA in situ) PMID:9609821; 10 more
- hes4 (hes family bHLH transcription factor 4): (Gastrula:Bud, RNA in situ) PMID:40228713
- il17rd (interleukin 17 receptor D): (Segmentation:1-4 somites, RNA in situ); (Segmentation:10-13 somites, RNA in situ); 1 more
- irx7 (iroquois homeobox 7): (Segmentation:5-9 somites, RNA in situ); (Segmentation:1-4 somites, RNA in situ); 1 more
- ism1 (isthmin 1): (Segmentation:10-13 somites, RNA in situ) PMID:19874420; (Gastrula:Bud, RNA in situ) PMID:19874420
- jag1a (jagged canonical Notch ligand 1a): (Segmentation:5-9 somites, RNA in situ); (Segmentation:10-13 somites, RNA in situ); 1 more
- lhfpl2b (LHFPL tetraspan subfamily member 2b): (Segmentation:1-4 somites, RNA in situ); (Segmentation:10-13 somites, RNA in situ); 1 more
- lmx1bb (LIM homeobox transcription factor 1, beta b): (Segmentation:1-4 somites, RNA in situ) PMID:15944182
- lpla (lipoprotein lipase a): (Segmentation:10-13 somites, RNA in situ); (Segmentation:1-4 somites, RNA in situ); 1 more
- mdkb (midkine b): (Gastrula:Bud, RNA in situ) PMID:11133157
- nav2b (neuron navigator 2b): (Segmentation:5-9 somites, RNA in situ); (Segmentation:10-13 somites, RNA in situ); 1 more
- nkd1 (NKD inhibitor of WNT signaling pathway 1): (Segmentation:1-4 somites, RNA in situ) PMID:17689523
- nr2f2 (nuclear receptor subfamily 2, group F, member 2): (Segmentation:5-9 somites, RNA in situ); (Segmentation:10-13 somites, RNA in situ); 1 more
- nrp2b (neuropilin 2b): (Segmentation:1-4 somites, RNA in situ); (Segmentation:5-9 somites, RNA in situ); 1 more
- otx2b (orthodenticle homeobox 2b): (Segmentation:10-13 somites, RNA in situ) PMID:36341978
- pax2a (paired box 2a): (Segmentation:5-9 somites, RNA in situ) PMID:9609821; (Segmentation:5-9 somites, RNA in situ) PMID:15922293; 60 more
- pax2b (paired box 2b): (Segmentation:10-13 somites, RNA in situ) PMID:9671580; (Segmentation:10-13 somites, RNA in situ) PMID:36341978; 1 more
- pax5 (paired box 5): (Segmentation:5-9 somites, RNA in situ) PMID:9671580
- pax8 (paired box 8): (Segmentation:5-9 somites, RNA in situ) PMID:9671580; (Segmentation:10-13 somites, RNA in situ) PMID:9671580
- phox2a (paired like homeobox 2A): (Gastrula:Bud, RNA in situ) PMID:10595509
- pou5f3 (POU domain, class 5, transcription factor 3): (Gastrula:Bud, RNA in situ) PMID:40452564; (Gastrula:Bud, RNA in situ) PMID:18407549
- sall4 (spalt-like transcription factor 4): (Segmentation:10-13 somites, RNA in situ); (Segmentation:1-4 somites, RNA in situ); 1 more
- serinc5 (serine incorporator 5): (Segmentation:10-13 somites, RNA in situ); (Segmentation:5-9 somites, RNA in situ); 1 more
- sfrp1a (secreted frizzled-related protein 1a): (Gastrula:Bud, RNA in situ) PMID:38378191; (Segmentation:5-9 somites, RNA in situ) PMID:38378191; 1 more
- si:ch211-170d8.2 (si:ch211-170d8.2): (Segmentation:1-4 somites, RNA in situ); (Segmentation:10-13 somites, RNA in situ); 1 more
- sox21a (SRY-box transcription factor 21a): (Segmentation:1-4 somites, RNA in situ) PMID:10370117
- sox3 (SRY-box transcription factor 3): (Gastrula:Bud, RNA in situ) PMID:31520602
- sp5l (Sp5 transcription factor-like): (Segmentation:1-4 somites, RNA in situ); (Segmentation:5-9 somites, RNA in situ); 1 more
- spry1 (sprouty homolog 1, antagonist of FGF signaling (Drosophila)): (Segmentation:1-4 somites, RNA in situ) PMID:29496480; (Segmentation:1-4 somites, RNA in situ) PMID:18729221; 1 more
- spry2 (sprouty RTK signaling antagonist 2): (Segmentation:5-9 somites, RNA in situ) PMID:29496480; (Segmentation:5-9 somites, RNA in situ) PMID:21177344; 1 more
- spry4 (sprouty homolog 4 (Drosophila)): (Segmentation:10-13 somites, RNA in situ); (Segmentation:5-9 somites, RNA in situ) PMID:21177344; 3 more
- tubb5 (tubulin, beta 5): (Segmentation:1-4 somites, RNA in situ); (Segmentation:5-9 somites, RNA in situ); 1 more
- wnt1 (wingless-type MMTV integration site family, member 1): (Segmentation:1-4 somites, RNA in situ) PMID:15366005; (Segmentation:1-4 somites, RNA in situ); 8 more
- wnt8b (wingless-type MMTV integration site family, member 8b): (Segmentation:10-13 somites, RNA in situ); (Segmentation:1-4 somites, RNA in situ) PMID:17222974; 3 more
- zfp36l1a (ZFP36 like 1 zinc finger CCCH-type a): (Segmentation:1-4 somites, RNA in situ); (Segmentation:5-9 somites, RNA in situ); 1 more
- zgc:66433 (zgc:66433): (Segmentation:1-4 somites, RNA in situ); (Segmentation:5-9 somites, RNA in situ); 1 more
- znf703 (zinc finger protein 703): (Segmentation:1-4 somites, RNA in situ) PMID:25516974

Structure: midbrain hindbrain boundary neural keel
Portion of neural keel that gives rise to the midbrain hindbrain boundary neural rod.
Identifier: ZFA:0007045
Synonyms: midbrain-hindbrain boundary neural keel
Parent terms: is a anatomical entity; is a anatomical line; part of neural keel
